Organism: Homo sapiens
Source: Rat Genome Database disease ontology annotations
Evidence codes: IAGP association of genotype and phenotype

Genes annotated directly (2):
- CBL (Cbl proto-oncogene): IAGP from ClinVar; IAGP from OMIM; IAGP from ClinVar PMID:16199547; 13 more
- PTPN11 (protein tyrosine phosphatase non-receptor type 11): IAGP from ClinVar PMID:11992261

Disease: Noonan Syndrome-Like Disorder with or without Juvenile Myelomonocytic Leukemia
Identifier: DOID:9002854
Synonyms: CBL mutation-associated syndrome; CBL SYNDROME; NSLL
Parent terms: is a juvenile myelomonocytic leukemia; is a Noonan Like Syndrome
